GO term: SKA complex
Species: Homo sapiens
Database: Gene Ontology annotations
Description: An outer kinetochore complex involved in the attachment of microtubule ends to the chromosomes during mitosis. In humans, it contains the subunits SKA1, SKA2 and SKA3.
Identifier: GO:0170027
Synonyms: SKA1 complex
Parent terms: is a protein-containing complex; part of outer kinetochore
Aspect: cellular component
Evidence codes: IDA direct assay

Genes annotated directly (3):
- SKA3 (spindle and kinetochore associated complex subunit 3): part of, IDA PMID:31804178
- SKA2 (spindle and kinetochore associated complex subunit 2): part of, IDA PMID:31804178
- SKA1 (spindle and kinetochore associated complex subunit 1): part of, IDA PMID:31804178
